Gene set: Norovirus Hu/GII-4/CGMH11/2006/TW full_polyprotein 1..1699
Species: Homo sapiens
Database: Enrichr library Virus-Host PPI P-HIPSTer 2020
Set type: human proteins that interact, or are predicted to interact, with a virus or viral protein
Resource: http://phipster.org/

Genes (50):
ABL1, APP, ATM, BAG3, BRCA1, CALR, CBX5, CD8A, CDK2, CSNK2A1, CTNNB1, CUL1, CUL3, DIAPH1, EP300, ESR1, EVL, EZR, FASLG, FN1, GRB2, GSK3B, HSP90AA1, HSP90AB1, LILRB1,
MSN, NPM1, PLEC, SFN, SQSTM1, SRC, SRPK2, STAT1, STAT3, SUMO2, TAP2, TERF1, TERF2, TP53, TRAF2, TRIB3, VARS1, VCAM1, VCP, YWHAB, YWHAE, YWHAG, YWHAH, YWHAQ, YWHAZ
